Organism: Sus scrofa
Source: Gene Ontology annotations
Aspect: molecular function
Evidence codes: IBA biological aspect of ancestor; IEA electronic annotation; ISS sequence or structural similarity

Genes annotated directly (2):
- PRTFDC1 (phosphoribosyl transferase domain containing 1): enables, IEA
- HPRT1: enables, IEA; ISS; IBA

GO term: hypoxanthine phosphoribosyltransferase activity
Catalysis of the reaction: IMP + diphosphate = hypoxanthine + 5-phospho-alpha-D-ribose 1-diphosphate.
Identifier: GO:0004422
Parent terms: is a purine phosphoribosyltransferase activity
